dorsal row of wing sensilla
Drosophila melanogaster, FlyBase phenotype annotations (phenotypic class, or the anatomical structure affected)

The dorsal row consists of all of the wing margin bristles on the dorsal side of the wing: the medial and dorsal components of the triple row and the dorsal component of the double row.

Identifier: FBbt:00004329
Parent terms: is a array of sensillum rows; part of wing blade dorsal compartment
Child terms with annotated genes: dorsal row of triple row of wing sensilla (15); medial row of triple row of wing sensilla (23)

Genes whose perturbation gives this phenotype (10):
- arm (armadillo): arm<1> PMID:8162860; arm<BCD7> PMID:8162860; arm<8> PMID:8162860
- elA (elbow A): elA<1> PMID:9175495
- sens (senseless): sens<E2> (somatic clone) PMID:16554363
- Gart (GART trifunctional enzyme): Gart<5> PMID:2108904; Gart<2> PMID:2108904; Gart<6> PMID:2108904; 5 more
- da (daughterless): da<3> (somatic clone) PMID:16554363
- numb (numb): numb<hs.PU> PMID:8313469
- shi (shibire): shi<2> (heat sensitive) PMID:8126598
- sc (scute): sc<10-1> PMID:16554363
- wg (wingless): wg<l-12> PMID:8223270; wg<l-12> PMID:8162860; wg<17en40cP1> PMID:8223270
- pb (proboscipedia): pb<hs.PB> PMID:7882980

Further genes annotated to more specific terms (25):
- noi (noisette)
- Dll (Distal-less)
- Notum (notum)
- sina (seven in absentia)
- ct (cut)
- Ras64B (Ras oncogene at 64B)
- Pkn (Protein kinase N)
- H (Hairless)
- tkv (thickveins)
- Arf6 (ADP ribosylation factor 6)
- Dipr (Distal into proximal)
- Poxn (Pox neuro)
- l(2)gl (lethal (2) giant larvae)
- salm (spalt major)
- Delta (delta)
- ap (apterous)
- vri (vrille)
- dally (division abnormally delayed)
- hry (hairy)
- nub (nubbin)
- dsh (dishevelled)
- N (Notch)
- ab (abrupt)
- Usp47 (Ubiquitin specific protease 47)
- hh (hedgehog)
